# chaperone-mediated protein complex assembly

Organism: Homo sapiens
Source: Harmonizome dataset GO Biological Process Annotations 2023
Set type: biological process
Association: gene-biological process associations from curated gene annotations
Measurement: association by literature curation

The aggregation, arrangement and bonding together of a set of components to form a protein complex, mediated by chaperone molecules that do not form part of the finished complex. (Gene Ontology, GO_0051131)

Genes (22):
- APCS (amyloid P component, serum)
- BBS10 (Bardet-Biedl syndrome 10)
- BBS12 (Bardet-Biedl syndrome 12)
- CCT2 (chaperonin containing TCP1 subunit 2)
- CLU (clusterin)
- HOPX (HOP homeobox)
- HSP90AA1 (heat shock protein 90 alpha family class A member 1)
- HSP90AB1 (heat shock protein 90 alpha family class B member 1)
- HSPA1A (heat shock protein family A (Hsp70) member 1A)
- HSPA4 (heat shock protein family A (Hsp70) member 4)
- HSPD1 (heat shock protein family D (Hsp60) member 1)
- LONP1 (lon peptidase 1, mitochondrial)
- MKKS (MKKS centrosomal shuttling protein)
- NDUFAF1 (NADH:ubiquinone oxidoreductase complex assembly factor 1)
- PFDN6 (prefoldin subunit 6)
- PSMG1 (proteasome assembly chaperone 1)
- PSMG2 (proteasome assembly chaperone 2)
- PSMG3 (proteasome assembly chaperone 3)
- PTGES3 (prostaglandin E synthase 3)
- PTGES3L (prostaglandin E synthase 3 like)
- SPMAP2 (sperm microtubule associated protein 2)
- TMEM35A (transmembrane protein 35A)

Link: http://amigo.geneontology.org/amigo/term/GO_0051131
